Gene list: GOBP_SERINE_TRANSPORT
Species: Homo sapiens
Database: MSigDB 2026.2.Hs, GO biological process
Description: serine transport
Exact source: GO:0032329

Members (8):
- SFXN1 (sideroflexin 1)
- SFXN2 (sideroflexin 2)
- SFXN3 (sideroflexin 3)
- SLC1A4 (solute carrier family 1 member 4)
- SLC1A5 (solute carrier family 1 member 5)
- SLC38A2 (solute carrier family 38 member 2)
- SLC38A5 (solute carrier family 38 member 5)
- SLC7A10 (solute carrier family 7 member 10)
